Organism: Homo sapiens
Source: Enrichr library Descartes Cell Types and Tissue 2021
Set type: marker genes of a cell type
Resource: https://descartes.brotmanbaty.org/bbi/human-gene-expression-during-development/

Genes (42):
AKR1C2, BORCS7-ASMT, CCL21, CHRM5, CMKLR2, CPHL1P, CTSL, DGCR11, DGKQ, EFCC1, ELMOD1, GDF5, ITGBL1, KLHL4, KTN1-AS1, LINC01035, LY86-AS1, MALINC1, MCF2, MMRN1, MYH15, MYPN, MYZAP, NFATC1, NTS,
PARD6G, POMC, PTGS2, RADIL, RASSF9, RNU6ATAC27P, RTN4RL1, SLC41A1, SRRM2-AS1, STAB2, SULF2, TFPI, TIPE3, TMEM140, TMEM74, TSPEAR, Y RNA

Gene set: Lymphatic endothelial cells in Stomach
